hepatocyte proliferation (GO:0072574)
Mus musculus, miEAA, GO Annotations indirect mature

microRNAs (12):
- mmu-let-7i-5p
- mmu-miR-124-3p
- mmu-miR-142a-3p
- mmu-miR-146a-5p
- mmu-miR-155-5p
- mmu-miR-17-5p
- mmu-miR-181a-5p
- mmu-miR-181b-5p
- mmu-miR-223-3p
- mmu-miR-297a-5p
- mmu-miR-410-5p
- mmu-miR-98-5p
